invadopodium
Homo sapiens, Harmonizome dataset GeneRIF Biological Term Annotations

A cell projection that emerges from the ECM-facing surface of a cell, is enriched in actin and associated cytoskeletal proteins, and displays localized proteolytic activity toward the substrate. (Gene Ontology, GO_0071437)

Set type: biological term
Association: gene-biological term associations from literature-supported statements describing functions of genes
Measurement: association by literature curation

Genes (9):
INPP5D STIM1 FSCN1 RALBP1 FSCN2 CTTN ORAI1 SH3PXD2A RALB
